Gene set: Pulmonary arteriovenous malformation
Species: Homo sapiens
Database: Enrichr library Rare Diseases AutoRIF ARCHS4 Predictions
Set type: genes associated with a disease
Resource: https://amp.pharm.mssm.edu/geneshot/

Genes (200):
NFE2L1 FCGRT STEAP3 ZSWIM8 ATP13A3 PNPLA6 WDR1 DNM2 EMILIN1 IGFBP4 LAMB1 SORBS3 SRC CEBPB SNX9 MMP14 STAT6 ISY1-RAB43 PLCB3 RAPGEF1 COL16A1 SPHK1 SEC61A1 PACSIN2 PLXND1
GNS SLC39A7 TPM4 TBC1D9B WDR81 FNDC3B PXDC1 CHPF2 PSAP INF2 TFE3 MYOF RRAS HEG1 ANAPC2 CHMP4B CDC42BPB LRP1 MVP ECE1 TNS1 MAPKAPK2 SUPT6H TIMP2 SURF4
MXRA8 C1RL PPARD H6PD GRINA LRP5 TMEM259 TSPAN4 PLEKHM2 ZC3H7B SLC38A10 LAMA4 SBNO2 METRNL PDGFRB TMEM127 GRN TOM1 TMEM63B PDGFB LTBP2 MYO9B ADGRA2 HDLBP APLP2
SNX33 ACTN4 MYH9 NECTIN2 ADH1B SLC12A4 JCAD CD151 IGF2R NAGLU EPHX1 TNS2 BMP1 ITGB1 EHBP1L1 UPF1 ARAP1 ARHGEF10L RIPK1 AHNAK RXRA CFH CYFIP1 PIEZO1 SH3PXD2A
APH1A ANO6 SEPTIN9 SPTBN1 TPCN1 FOSL2 CTSZ HSPG2 CAVIN1 GAK FLII ACTN1 SEC16B COL4A2 TAOK2 OGFR EHD4 SERPING1 TMBIM1 ARHGEF11 RAB35 ARHGEF2 COL18A1 CD81 GASK1B
PHRF1 LAMB2 CD93 PPP1R12C KHNYN PFKFB3 ATRN SPSB1 PLEKHO2 ENG LRP10 DOCK6 MAFK NCOR2 PALM2AKAP2 TLN1 NID1 MYO1C AKT1 C1S ZDHHC5 IL13RA1 NDST1 LAMC1 INPPL1
GAA LAMP1 ERF MGAT4B CLCN7 ABCC1 MINK1 P4HB TNIP1 BCL3 SELENON RRBP1 C1R NIBAN2 ARHGAP31 RAB5C TRIP10 TBC1D2B FAM20C PLXNB2 NUCB1 PICALM FLNA ITGB5 MAN2B1
EPAS1 ANXA11 NOTCH2 MOGS MRC2 LASP1 CNOT12 TGFBR2 CTDSP1 GNAI2 EHD2 EFEMP2 SDF4 LRRC32 TGOLN2 TNS3 FURIN ABCD1 NBL1 GSN SLC4A2 MGAT1 ABL1 LMNA TNFRSF1A
